Organism: Homo sapiens
Source: ChEA3 tissue library, prostate
Content: genes co-expressed with the factor in samples of this tissue

Co-expressed genes (300):
PARGP1 BMS1P2 RP11-295P9.13 ADAM20P1 OR5BK1P NKAPP1 SUGT1P3 TPTE2P5 HMGN2P27 CD99P1 CASP8AP2 PIK3R6 BMS1P3 ANTXRLP1 UBXN8 NFATC3 HAPSTR1 OR5BT1P RP11-100G15.12 ZNF512 AC004381.8 SLC71A3P ANKRD62P1 RP11-401E9.3 AC016582.2
RPL23AP51 RP11-508N22.9 GLUD1P2 OR5E1P CLCP1 ENPP7P3 FAM238A CTD-2666L21.1 ZNF839P1 MRPL35P3 DEFB109B OR52H2P CLDN34 PGA5 RP11-697N18.3 KLRA1P ZFP90 GS1-124K5.8 RP11-403I13.4 IFNG RP11-382B18.5 RP11-407P15.1 RP11-303G3.6 RP11-885B4.2 BMS1P21
RP13-210D15.9 RP11-572F4.1 ENDOU RP11-605P22.1 TRGV1 RP11-274B21.13 SIGLEC6 PARP4P3 RP11-402G3.5 GOLGA8M RP11-157L3.6 TEX12 TRGV5 AC025263.3 ARSLP1 RPL23AP11 CTD-2313N18.7 RP11-15B24.3 KIZ RP11-586K12.13 FDPSP7 REG3A IGKJ2 RP11-506K19.1 RP11-433C9.3
LINC00674 GLUD1P6 CR848007.2 XX-FW81066F1.2 RP5-1173I20.1 RP11-536C10.20 PPP1R2P1 RP5-937E21.8 DEFB131A CYP2G1P BPIFB9P OR10AB1P ALPI RP1-172N19.1 CTD-2547E10.6 ANKRD18CP ACKR5 RP11-192I24.1 OR8T1P PFN1P3 CSH1 RP11-403P17.5 RP13-33H18.1 AC055876.1 ATE1OSP
GPR79P LDC1P GPR65 CTD-2104P17.1 AP005242.1 TMEM247 RP11-342A23.1 WFIKKN2 OR6E1P OR2A1 SUGT1 RP11-404P21.9 RP11-343C2.7 RP11-1221G12.2 ULK4P2 RP11-727A23.8 AC073135.8 CICP6 RP13-210D15.4 RP11-795F19.5 RAB40AL SIGLEC22P RP11-481L19.3 MALRD1 CCDC196
BBOF1 ENPP7P1 CHST4 CTD-2285G11.1 CTD-2649C14.1 DEFB109D SLC6A21P SMURF2P1 RP11-182J1.14 CCPG1 HSFY2 RP11-848P1.9 RP11-741G21.1 RP11-206L10.8 RP13-228J13.10 AC007228.8 BMS1P7 RP11-266K4.1 RBMY2BP OR52V1P FAM90A2P CLEC19A AC090774.2 RP11-215A19.2 AF011889.5
RP11-69H7.2 GS1-600G8.4 IDSP1 AC005779.2 RP11-100G15.10 RP11-23J9.6 SEPTIN7P6 RP11-505K9.4 RP11-23J9.7 NR2E3 CSH2 RRN3P2 OR7E126P SVIL2P FGF10 EEF1DP2 ESRRAP2 PTP4A1P6 ANKFN1 RP11-474N8.9 UBE2Q2P6 RP11-536C10.12 ADGRG3 RP11-77K12.5 OR7E101P
ABCB1 RP11-236F9.2 RP4-809F18.1 OR7E12P CEP164P1 GOLGA2P2Y CYP4A26P RP3-370M22.8 AC093063.2 RP4-614O4.11 RP11-123K3.4 FAM74A3 CSPG4P5 RP11-193F5.4 RP11-141C7.5 AL365273.1 IL21 RNF186 RP11-369J21.13 EEF1DP7 ZNF550 TSSK1B FBXL13 GLUD1P3 RP11-403F21.4
SPDYE18 CAPN3 UBE2Q2P11 RP11-844P9.2 ULK4P1 PPP2R2D ENPP7P7 SAA2-SAA4 RP11-727A23.1 PKD1L3 TEX21P ACOT6 UBE2Q2P16 GRIFIN RP11-212P7.1 ATXN3L PTCHD3P1 RP11-145E5.5 RP11-50E11.2 INHCAP IGKJ1 CTXND1 PRSS51 LGALS17A SPTLC1P1
KRT8P47 RP11-106M3.2 OR9K1P RP11-392E22.5 MIPEPP3 GOLGA8O FIGNL2 CTXN2 RP11-98L12.2 CKS1BP7 PDXDC1 PPP1R2P4 AP002884.2 SMIM2 HCG27 ZNF705A BCRP7 PCBP2 RPL13P6 GS1-259H13.13 AC010642.2 MRPS31P4 CELF6 PDXDC2P RP11-55J15.2
RP11-402G3.3 CSPG4P13 AC023908.1 C3orf85 ZBTB32 RP11-330M2.4 MRPL42P4 DEFB109A CCDC33 KRT18P12 PSPC1P1 RP11-73B2.6 GUCY2C C5orf67 RP11-64D22.5 TSSK2 PGBD4P3 RP11-98L5.5 KLF17P2 POLR1HASP CADM3 RP11-686G8.1 DMBT1 RFPL1 RP11-113C12.4
RPSAP41 RP11-472I20.5 ENPP7P4 PDPK2P CTB-161M19.2 PYY2 ZNF839 RP11-322N21.2 TBC1D26 FAM187B2P FAM91A3P RP1-37E16.12 DASS-23B5.1 FAM86KP TAS2R12P LGALS9DP CDX1 RP11-343C2.9 RP11-96C23.11 PDE4DIPP4 ACTG1P10 TMC3 AGAP13P GS1-114I9.3 UGT2A3

Transcription factor: ZNF518A (zinc finger protein 518A)
